Organism: Homo sapiens
Source: Harmonizome dataset Roadmap Epigenomics Histone Modification Site Profiles
Set type: histone modification site profile
Association: gene-histone modification site profile associations by modification of histone near gene in cell or tissue
Measurement: histone DNA-binding by ChIP-seq

Genes (1759):
AACS, ABCA1, ABCE1, ABCG2, ABCG4, ABHD11, ABHD5, ABI2, ABTB2, ACAT2, ACBD5, ACER2, ACER3, ACO2, ACOT13, ACSM6, ACSS3, ACTMAP, ACTR5, ACTR6, ADAM9, ADAMTS6, ADAMTSL1, ADAMTSL3, ADCY4,
ADGRE5, ADGRG6, ADGRL1, ADI1, ADO, ADRA1D, AFAP1L2, AFF1, AFG3L1P, AGA, AGL, AGPAT2, AGPAT4, AHI1, AHI1-DT, AIF1L, AK5, AKAP10, AKR1A1, AKT2, ALDH16A1, ALDH1A3, ALDH1B1, ALDH3A2, ALG3,
ALG6, ALG8, ALPK3, ALPL, AMACR, ANAPC10, ANAPC15, ANAPC4, ANAPC7, ANGPT1, ANKRD12, ANKRD13C, ANKRD13C-DT, ANKRD17, ANKRD28, ANKRD40, ANKRD50, ANKS6, ANP32E, ANXA3, ANXA5, ANXA6, ANXA7, AP1AR, AP1S3,
AP2M1, AP3B2, AP3S1, AP3S2, AP4M1, APAF1, APBB3, APIP, APOA2, APOBEC3H, APOC1P1, ARF4, ARFGEF3, ARFIP2, ARHGAP18, ARHGAP42, ARHGAP5-AS1, ARHGEF3, ARHGEF40, ARHGEF9, ARK2N, ARL6IP6, ARL8A, ARMC6, ARMC8,
ARPC4, ARPC4-TTLL3, ARSD, ARSJ, AS3MT, ASAP3, ASCC3, ASF1A, ASIC2, ASIC4, ASPRV1, ASXL3, ATAD2, ATAD2B, ATAD5, ATF7, ATG101, ATG12, ATG2A, ATM, ATP11A, ATP2B4, ATP5ME, ATP9B, ATPSCKMT,
AVL9, AVPR2, B3GAT1, B3GAT1-DT, B3GNT3, B9D1, B9D2, BAIAP3, BATF2, BAZ2B, BBLN, BBS4, BCAR3, BCAT2, BCDIN3D, BCL2L11, BCL2L12, BCL2L13, BCLAF1, BCRP3, BET1, BHLHA9, BICRA, BLCAP, BMP5,
BORCS5, BPHL, BRCA2, BRD9, BTBD17, BTF3L4, BTN2A1, BTN3A2, BUD13, C11orf16, C11ORF48, C11orf52, C11orf71, C17orf107, C19orf48P, C19orf81, C1orf116, C1orf210, C1orf220, C1orf56, C1QTNF2, C1RL, C21orf58, C2CD3, C3orf52,
C3orf80, C4orf36, C7orf25, C9orf40, C9orf43, CA14, CA6, CA7, CABIN1, CACFD1, CACNA1A, CACNB3, CACNG3, CACTIN-AS1, CAD, CADM3, CADPS2, CAMK1D, CAP1, CAPN15, CAPRIN1, CAPZA1, CARD19, CASC15, CASD1,
CASP6, CATSPERQ, CAVIN2, CBLN3, CBX2, CBX5, CCAR1, CCDC124, CCDC136, CCDC172, CCDC180, CCDC24, CCDC25, CCDC28B, CCDC63, CCDC66, CCDC69, CCDC71L, CCDC90B, CCDC97, CCL26, CCN1, CCNB1, CCNI, CCNL2,
CCT3, CD52, CD93, CDC123, CDC25A, CDC27, CDC40, CDC42SE1, CDC50B, CDC7, CDC73, CDCA3, CDH3, CDH9, CDK13, CDK19, CDK2, CDK5RAP3, CDKN2AIP, CDO1, CEACAM1, CELF1, CENPBD1P, CENPV, CEP135,
CEP192, CEP43, CEP44, CEP57, CEP76, CEP95, CETN3, CFAP418, CFDP1, CFL1P1, CFLAR, CHCHD5, CHCHD6, CHEK1, CHMP3, CHRAC1, CHRNA3, CHRNB2, CHST2, CHST4, CHST6, CHST9, CIDEA, CLCN2, CLEC7A,
CLHC1, CLK4, CLLU1, CLNS1A, CLTC, CNOT1, CNOT12, CNOT3, CNOT8, CNOT9, CNPPD1, COCH, COG1, COL21A1, COQ4, COQ8A, CORO2A, COX20, COX4I1, COX5A, COXFA4, CPA5, CPNE1, CPNE8, CPVL,
CPXM2, CRADD, CREBZF, CRHBP, CRIPTO, CRISPLD1, CRPPA, CRYAB, CRYL1, CSDC2, CSE1L, CSF2RB, CSMD2, CSNK1A1L, CSNK1E, CSNK2A1, CSPG4, CSPP1, CSRNP3, CST9, CSTF3, CTDSPL2, CTF1, CTH, CTSF,
CWC27, CX3CL1, CXADR, CXCL3, CXCL6, CYB5B, CYBRD1, CYP1A1, CYP4X1, CYSTM1, CYYR1, CZIB, D2HGDH, DANCR, DAP3, DAPK1, DAPK2, DBH, DBI, DBIL5P2, DBN1, DBNDD1, DBNDD2, DBT, DCAF6,
DCAF8, DCBLD2, DCHS2, DCLRE1A, DCTN1, DCTN5, DDB2, DDX20, DDX21, DDX27, DDX42, DDX6, DDX60, DEGS1, DENND1B, DEPDC1B, DES, DESI1, DHCR24, DHX15, DHX30, DHX35, DHX9, DIDO1, DIPK1B,
DKFZP434J0226, DLG1, DLGAP1, DLST, DMAC2L, DMTF1, DNA2, DNAAF19, DNAAF5, DNAJA3, DOCK9, DOK4, DOLPP1, DPPA4, DPY19L3, DPY19L4, DRAM1, DRC8, DSC2, DSC3, DSTN, DTWD2, DTX3, DUS2, DUSP4,
DVL3, DXO, DYNLL1, DZIP1L, E2F5, EBAG9, ECE2, ECRG4, EED, EEF1AKMT2, EEF1B2, EEF1E1, EEF1E1-BLOC1S5, EFNA4, EFNA5, EGLN3, EIF2A, EIF2B5, EIF2S2, EIF3B, EIF3D, EIF3K, EIF3L, EIF4B, EIF4H,
EIF5, EIF5A, ELAVL2, ELN, EMC1, EMC8, EME2, EMILIN1, EMSY, ENC1, ENO4, ENTREP2, EOMES, EPC1, EPHX3, EPM2AIP1, ERAL1, ERBIN, ERC1, ERCC6L2, ERLIN1, ESCO1, ESD, ESRRA, ESYT2,
ESYT3, ETF1, ETFB, ETNK1, ETV3, ETV7, EVC, EVX1, EWSR1, EXOC7, F2R, FAF2, FAM111A, FAM120A2P, FAM120B, FAM163B, FAM171A1, FAM187B, FAM201A, FAM222B, FAM43A, FAM43B, FANCI, FARSB, FAS,
FASTKD2, FBXL17, FBXL18, FBXL19, FBXL5, FBXO22, FBXO24, FBXO30, FBXO42, FBXO8, FBXW11, FBXW2, FBXW4, FCMR, FDXACB1, FEM1C, FGF1, FGFR1, FGGY, FHAD1, FHIP1A, FIGN, FIRRM, FJX1, FKBP8,
FLJ16779, FLT3LG, FLVCR2, FMC1, FMNL3, FN3K, FNBP1L, FNDC5, FOXD1, FOXD3, FOXM1, FOXN2, FPGS, FRMD1, FRMD4A, FSBP, FUT1, FUT2, FUT9, GAB2, GABPA, GABRA5, GAL, GAL3ST4, GALNT16,
GALNT8, GALR2, GANC, GART, GAS5, GATA5, GATC, GBA2, GBE1, GCK, GCLC, GDE1, GDF11, GDF15, GDF3, GFOD1, GFUS, GGT5, GHDC, GID8, GIPC2, GLRX, GLRX3, GLS2, GLYATL1,
GMEB2, GMNN, GMPR2, GMPS, GNAI1, GNG3, GNL3L, GNRH2, GNRHR2, GOLIM4, GORASP2, GPATCH4, GPATCH8, GPBAR1, GPBP1, GPC1, GPHA2, GPNMB, GPR161, GPR180, GRAMD1A, GRIP1, GRPR, GRSF1, GSTO1,
GTF2A1, GTF2E1, GTF2E2, GTF3C2, GTF3C6, GUCA1A, GXYLT1, GYG1, H1-2, H1-4, H2AC6, H2AX, H2BC4, H3-3A, H3C12, H3C2, H3P6, H4C13, H4C16, H4C3, HAAO, HASPIN, HAUS4, HCFC1, HCG18,
HDAC1, HDGFL3, HDLBP, HECTD1, HEG1, HELQ, HERPUD1, HEXIM1, HIF1A, HIGD2B, HNF1A-AS1, HNMT, HNRNPC, HNRNPF, HNRNPK, HNRNPU, HNRNPUL2, HNRNPUL2-BSCL2, HOXB2, HOXB6, HP1BP3, HPS6, HPX, HRAS, HRG,
HS2ST1, HS3ST3B1, HS6ST1, HSD11B1L, HSD17B14, HSDL2, HSP90AB1, HSP90B1, HSPA2, HSPB1, HSPB6, HSPBAP1, HSPD1, HTRA4, HYI, IBTK, ICAM1, ICE2, IDE, IDH1, IDI1, IFI30, IFIT1B, IFNGR2, IFRD1,
IFT70B, IGF1R, IGF2BP2, IGFBP1, IGFBP3, IGFBP4, IGSF3, IKBIP, IL17RE, IL27RA, IL4I1, ILF2, IMP4, IMPA2, INKA2, INO80, INSM1, INTS9, IRF4, IRX3, ITGA3, ITGA5, ITGAV, ITGB8, ITM2B,
ITPKA, ITPKC, ITPR2, IWS1, JPH2, JPH3, KANK1, KANK2, KBTBD2, KBTBD6, KCMF1, KCNC3, KCNIP4, KCTD12, KCTD13, KCTD14, KCTD20, KCTD3, KDM6B, KGD4, KHNYN, KIAA0040, KIAA1549, KIF18B, KIF21A,
KIF21B, KIF22, KIF3C, KIF9, KIT, KITLG, KLHDC8A, KLHL18, KLHL22, KLHL25, KLK12, KLLN, KMT2A, KPTN, KRABD3, KRTAP10-2, KRTAP10-4, KRTAP5-2, L2HGDH, LAMA2, LAMB2, LATS2, LCTL, LDAF1, LDHA,
LDLR, LEFTY1, LENG1, LENG9, LFNG, LHFPL2, LHX9, LIMCH1, LIMD1, LIN28B, LINC00235, LINC00310, LINC00467, LINC00471, LINC01600, LINC02716, LINC02872, LINC03040, LNPEP, LOC100126784, LOC100128288, LOC100128398, LOC100128531, LOC100129345, LOC100270746,
LOC100271832, LOC100287015, LOC100287036, LOC100287042, LOC100288842, LOC100288846, LOC100289361, LOC100289495, LOC100289511, LOC100499484, LOC100505622, LOC100506469, LOC100506472, LOC100507634, LOC143666, LOC145783, LOC148413, LOC284080, LOC344967, LOC643770, LOC647323, LOC728752, LOC729970, LOH12CR2, LONP1,
LOX, LOXL1, LPAR2, LPCAT4, LPIN2, LPIN3, LPL, LPP-AS2, LPXN, LRBA, LRCH4, LRIG2, LRP1B, LRR1, LRRC1, LRRC23, LRRC26, LRRC34, LRRC38, LRRC45, LRRC8B, LRRC8C, LRRC8C-DT, LRRN2, LRRN4,
LRRTM3, LRRTM4, LRTOMT, LSM14A, LSR, LTA4H, LTAP1, LTV1, LY75, LY75-CD302, LYPD3, LYPD6, LYPLA2, MACF1, MACROD1, MAGI1, MAGOHB, MAK16, MALAT1, MAMDC4, MAML2, MAN1C1, MAN2A1, MAN2C1, MAP1B,
MAP2K6, MAP3K10, MAP3K12, MAP3K20, MAP3K9, MAP4K2, MAP4K3, MAPK1IP1L, MAPKBP1, MAPRE1, MARCHF6, MARCKS, MARF1, MARK1, MARK2, MASTL, MAT2B, MCIDAS, MCM2, MCM4, MCM7, MCPH1, MCRS1, MCUB, MDFI,
MDH1B, ME1, MECOM, MED19, MED22, MED29, MEMO1, MEPE, MEST, METAP2, METTL1, METTL21A, MEX3B, MFSD11, MFSD6, MGAT1, MGC16275, MICAL3, MICOS13, MIDEAS, MIF, MIF4GD, MINPP1, MIR1-1HG, MIR1204,
MIR135B, MIR142, MIR149, MIR150, MIR1538, MIR1908, MIR196A2, MIR199B, MIR2276, MIR3154, MIR3178, MIR3193, MIR3615, MIR3652, MIR4274, MIR4460, MIR4540, MIR4715, MIR4739, MIR4754, MIR4785, MIR483, MIR484, MIR570, MIR614,
MIR636, MIR670, MIR9-1, MIR935, MIX23, MKKS, MLH1, MLKL, MLLT11, MMAB, MMACHC, MMADHC, MMP19, MORF4L1, MORN4, MPI, MPND, MPST, MPZL3, MRFAP1L1, MRPL13, MRPL14, MRPL17, MRPL18, MRPL3,
MRPL34, MRPL47, MRPL52, MRPL57, MRPL58, MRPS15, MRPS16, MRPS18C, MRPS34, MRRF, MRTO4, MSANTD2, MSC, MSGN1, MSI2, MSMO1, MST1P2, MST1R, MT1IP, MTARC1, MTBP, MTCL1, MTDH, MTFR1L, MTHFD2L,
MTHFS, MTMR2, MTMR7, MTX1, MUCL3, MUTYH, MVK, MYD88, MYH10, MYL12A, MYL12B, MYLIP, MYO1B, MYO1F, MYO3A, MYO5A, NAA50, NADK, NAIF1, NANP, NASP, NATD1, NBEAL2, NCAPD2, NCBP2,
NCF2, NDE1, NDFIP2, NDRG2, NDUFAF6, NDUFB5, NDUFC2, NDUFC2-KCTD14, NDUFS1, NDUFS2, NDUFS3, NDUFS4, NEBL, NECTIN3, NEDD1, NEDD8, NEDD8-MDP1, NEFL, NEK7, NETO1, NEUROG3, NEXN, NF1, NFAT5, NFE2L2,
NHERF1, NHLH2, NHLRC2, NIN, NIPSNAP3A, NIT2, NKIRAS1, NKX2-6, NLRX1, NME6, NOD1, NOLC1, NOP2, NOP58, NOS3, NPC1L1, NPY5R, NQO1, NR1H3, NR2E1, NR5A2, NRADDP, NRDC, NRIP1, NRROS,
NSD3, NSMF, NT5C2, NTN5, NUCB2, NUCKS1, NUCLEOLIN, NUDT15, NUDT5, NUDT7, NUFIP2, NUMA1, NUMBL, NUP35, NUP58, NUP85, NUSAP1, NXPH2, OAZ1, OCSTAMP, ODF2L, ODF4, ODR4, OGA, OGFOD2,
OIP5, OPA1, OR10K2, OR13J1, OR6T1, ORAI1, ORAI3, ORMDL1, OSBPL10, OSGEPL1, OSGIN1, OSMR, OVCA2, P2RY1, P4HA1, PADI4, PAF1, PAFAH1B2, PAICS, PAIP2, PAK4, PALB2, PALM2AKAP2, PALS1, PAM,
PAMR1, PANK2, PANX1, PAPOLA, PAQR8, PARL, PARP14, PARP9, PAWR, PC, PCBP1, PCBP1-AS1, PCDHAC1, PCDHAC2, PCDHGC4, PCGF2, PCM1, PCNT, PCNX4, PCSK5, PDE12, PDE3A, PDE3B, PDE8A, PDE9A,
PDIA5, PDIA6, PDK2, PDLIM7, PDPN, PEAK1, PEG10, PELI3, PERP, PFAS, PFKM, PFN4, PGAM1, PGBD2, PGRMC2, PHACTR4, PHF10, PHF5A, PHIP, PHLPP1, PIANP, PIAS3, PID1, PIGM, PIGP,
PIM1, PJVK, PKN2, PKN3, PLAA, PLAC9, PLEKHA5, PLEKHG3, PLEKHH3, PLEKHO2, PLK1, PLK2, PLK4, PLOD3, PLXDC2, PMM2, PNKP, PNO1, PNPLA2, PNPLA3, PNPLA6, POGK, POLA2, POLD1, POLE3,
POLH, POU2AF3, POU2F2, POU6F1, PPARGC1B, PPAT, PPBPP2, PPCS, PPDPF, PPIB, PPIF, PPIL1, PPL, PPM1D, PPME1, PPP1CB, PPP1R12A, PPP1R14B, PPP1R15B, PPP2CA, PPP2R1A, PPP2R3C, PPP4R1, PPP4R3A, PPP4R3B,
PRC1, PRDX1, PRECSIT, PRKAB2, PRKACG, PRKAG2, PRKCH, PRKCI, PRKCQ, PRKDC, PRKRA, PRKRIP1, PRM2, PRMT7, PROM1, PROSER1, PRPF38B, PRPF40A, PRPF40B, PRR11, PRR15, PRR18, PRRT2, PRRX1, PRSS22,
PRSS36, PRTFDC1, PRXL2A, PSMA1, PSMA4, PSMB4, PSMB5, PSMC6, PSMD7, PTBP3, PTDSS1, PTEN, PTGDR, PTGES3, PTGR2, PTK7, PTN, PTP4A2, PTPDC1, PTPN4, PTPN9, PTPRCAP, PTPRG, PTPRZ1, PTS,
PUS1, PXT1, QARS, QTMAN, RAB10, RAB28, RAB39A, RAB5A, RAD51B, RAD52, RAI14, RALYL, RAMP2, RAN, RANBP1, RAP2B, RASA2, RASL10B, RASSF2, RASSF9, RBL1, RBL2, RBM12, RBM14, RBM14-RBM4,
RBM18, RBM25, RBM34, RBM43, RBM47, RBM7, RBMS3, RBPJ, RBSN, RCAN2, RCHY1, RDH10, RDH5, RELT, RET, REV3L, RFC4, RFPL3, RFT1, RFX5, RGMA, RGP1, RHBDD3, RHBDF1, RHBDL2,
RHNO1, RHOA, RHOH, RHOJ, RHOQ, RHPN1, RIC8A, RICTOR, RIMKLB, RINL, RIOX1, RIPK2, RMI1, RMP64, RNASE6, RNASEH1, RNASEH2A, RND1, RNF145, RNF167, RNF32, RNF32-DT, RNF6, RNH1, RNPS1,
ROCK1, ROCK1P1, RPL15, RPL22, RPL22L1, RPL23P8, RPL27, RPL30, RPL34, RPL35A, RPL37, RPL37A, RPL4, RPL5, RPL7A, RPP25, RPRD2, RPS13, RPS20, RPS21, RPS5, RPS6, RPTOR, RRBP1, RSBN1L,
RSF1, RSPH3, RTN4RL2, RTRAF, RUSC2, RXRA, S1PR1, SAE1, SALL2, SAMD4A, SAXO6, SBF1, SBK3, SBNO2, SCAF8, SCAMP3, SCMH1, SCN8A, SCO2, SCRN1, SCYL1, SDF2, SEC14L2, SEC22B, SEC23A,
SECISBP2, SELENOF, SELENOI, SEMA3B, SEMA5A, SEMA7A, SENP1, SEPTIN10, SEPTIN11, SEPTIN2, SERP1, SERPING1, SERPINI1, SET, SFSWAP, SFTPD, SGCE, SGO1, SH2B1, SH3RF2, SHF, SHISA6, SHKBP1, SHTN1, SIAH1,
SIAH2, SIGMAR1, SIRT1, SIX2, SIX6, SKA2, SKA3, SLC12A2, SLC12A8, SLC15A2, SLC19A2, SLC22A4, SLC25A21, SLC25A23, SLC25A32, SLC25A33, SLC29A2, SLC29A3, SLC2A4, SLC30A3, SLC30A7, SLC34A2, SLC35A3, SLC35A4, SLC35G2,
SLC39A13, SLC43A3, SLC44A3, SLC47A2, SLC49A4, SLC4A1AP, SLC68A1, SLC6A15, SLC6A19, SLC7A6, SLC7A6OS, SLC7A8, SLC9C1, SLFN12, SLIT2, SLTM, SMAD6, SMARCE1, SMC2, SMG5, SMIM11, SMIM13, SMPDL3A, SMURF2, SNAPC3,
SNHG12, SNHG15, SNHG7, SNORA21, SNORD12, SNORD12B, SNORD42A, SNORD45A, SNORD74, SNRNP200, SNRPE, SNRPN, SNTB1, SNUPN, SNX22, SNX32, SOWAHC, SOX12, SOX30, SP3, SP9, SPAG7, SPATA18, SPATA2L, SPATA32,
SPATA45, SPATS2, SPATS2L, SPEG, SPEM2, SPIB, SPRY2, SPTB, SRA1, SREK1, SREK1IP1, SRF, SRP9, SRSF1, SRSF5, SRSF8, SRSF9, SS18, SS18L2, SSBP2, SSC4D, SSH3, SSPN, ST3GAL1, ST7-AS2,
ST7L, ST8SIA1, STAG1, STAM2, STAP2, STAT2, STAT6, STK3, STON1, STON1-GTF2A1L, STOX2, STRADA, STRN4, STT3A, STX6, SUCLG2, SUGP1, SUGP2, SUGT1, SULF2, SULT6B1, SUMO1P1, SUPT16H, SUPT3H, SUPT6H,
SUPT7L, SUPV3L1, SWSAP1, SYF2, SYN2, SYNE4, SYNGR4, SYT1, SYTL1, TADA3, TAF10, TAF15, TAF4B, TAF6L, TAGLN, TANC1, TASOR, TBC1D1, TBC1D22B, TBCA, TBCK, TBXA2R, TCAIM, TCF12, TCF15,
TCP11L2, TCTA, TDP2, TDRD3, TEAD2, TEX2, TFAM, TFPT, TGFA, TGFBR2, TGM6, THAP6, THAP8, THEM4, TIAL1, TIMCC, TIMM10B, TIMM13, TIMM50, TIRAP, TLR3, TM2D1, TM4SF18, TM9SF4, TMA16,
TMC5, TMED4, TMEM100, TMEM101, TMEM129, TMEM130, TMEM131L, TMEM132E-DT, TMEM135, TMEM147, TMEM151B, TMEM161B, TMEM168, TMEM184B, TMEM186, TMEM215, TMEM217, TMEM234, TMEM237, TMEM242, TMEM268, TMEM39B, TMEM41B, TMEM69, TMEM79,
TMEM88, TMEM97, TMT1B, TMX2, TMX2-CTNND1, TNFRSF10C, TNFRSF13C, TNFRSF14, TNFRSF19, TNKS2, TNPO3, TNRC6B, TOM1L1, TPI1P2, TPR, TPRA1, TPST2, TRA2A, TRABD2A, TRAF3IP2-AS1, TRANK1, TRAPPC13, TREML2, TRIAP1, TRIB3,
TRIM22, TRIM47, TRIM52, TRIM56, TRIM71, TRIP11, TRIP6, TRIR, TRMO, TRPM6, TRUB1, TRUB2, TSC22D2, TSEN15, TSGA10IP, TSPYL3, TTC23L, TTC3, TTC31, TTC41P, TTC7A, TTL, TTLL12, TTPAL, TTYH2,
TUBA1B, TULP3, TXLNA, TXN, TYMS, U2SURP, UBAP2, UBAP2L, UBE2C, UBE2D2, UBE2K, UBE2N, UBE2S, UBL3, UBXN8, UCHL5, UCKL1, UFD1, UGDH, ULK3, UNC5C, UNK, UPF2, UQCC3, UQCC4,
UQCR10, UQCR11, UROD, USE1, USF3, USHBP1, USP13, USP24, USP44, USP7, UTP18, UTP3, VANGL1, VDAC1, VENTX, VPS13B, VPS13D, VPS35, VWCE, WASHC4, WDFY3, WDFY3-AS2, WDR53, WDR62, WDR83OS,
WDR86, WFDC8, WSB2, WTAP, WTIP, WWC2, WWTR1-AS1, XPO4, XPO5, XPO6, XPOT, XRCC4, XRCC6, XRN2, YARS2, YEATS2, YJU2, YME1L1, YPEL3, YTHDC1, YWHAG, YY1AP1, ZAP70, ZBED6, ZBTB1,
ZBTB2, ZBTB35, ZC3H12D, ZCCHC24, ZDHHC12, ZDHHC17, ZFAND3, ZFP36, ZFP36L1, ZFP64, ZFP69B, ZKSCAN2, ZKSCAN7, ZMAT3, ZMAT5, ZMYM2, ZMYM4, ZMYM5, ZMYM6, ZMYND12, ZNF133, ZNF146, ZNF195, ZNF252P, ZNF252P-AS1,
ZNF260, ZNF274, ZNF281, ZNF300, ZNF319, ZNF345, ZNF428, ZNF487, ZNF513, ZNF536, ZNF544, ZNF566, ZNF575, ZNF582, ZNF593, ZNF613, ZNF614, ZNF644, ZNF646, ZNF668, ZNF687, ZNF69, ZNF772, ZNF790, ZNF793,
ZNF83, ZNF850, ZNF860, ZNF93, ZNHIT1, ZNHIT6, ZSCAN22, ZSCAN31, ZWILCH

Gene set: H2BK120ac_H1
